Organism: Mus musculus
Source: MSigDB 2026.2.Mm, Mammalian Phenotype Ontology

Members (9):
Bmp4 Crybb2 Crygc Epha2 Foxe3 Ggta1 Lctl Sparc Vps13b

Set: MP_CORTICAL_CATARACT
a lens opacity, frequently punctate, affecting the lens cortex in which spokes or wedges progressively extend from the outside of the lens towards the center
Exact source: MP:0010255
